BL2776 (NF2)
Homo sapiens, Harmonizome dataset NURSA Protein Complexes

Set type: protein complex
Association: protein-protein complex associations by identification of protein in complex recovered using IP-MS
Measurement: protein complex by immuno-precipitation followed by mass spectrometry

Genes (201):
ATP5F1A, RPRD2, TBL3, ALYREF, MYH9, PHF8, ACTBL2, HNRNPD, FLNB, CNOT1, PKP1, HYOU1, NF2, TAF6, NCAPD3, HSPA6, CSTA, AFF4, HSPA8, NUMA1, TARDBP, LMNA, NDRG1, ATP5F1B, TMPO,
GTF2I, PLOD1, XRCC4, GAPDH, RRN3, FIP1L1, DDX50, ARHGEF2, TOP2B, RABL6, XRCC5, RPS8, HRNR, DSG1, GSTP1, ANXA1, DDX52, RYR2, CALM3, ACTC1, HNRNPA2B1, RFC4, DNAH5, KIF23, TUBA1B,
TRIM21, GTF3C1, SEPTIN9, RPS27A, EPRS1, RBM15, NOL11, CLASP2, ARID2, DIDO1, JUP, XRCC6, ACTG2, POLR1A, SEPTIN2, HNRNPA1, DDX17, RBMXL1, HDAC1, ANLN, RUVBL1, TRIP13, NUCLEOLIN, NOLC1, MAGED2,
RFC5, MED1, HSPA5, LIG4, DDX46, PBRM1, CCT7, DDX21, WDR36, RPL19, ANXA2, DDX19A, VIM, CCT2, TUBB6, EIF4A3, HSPA1B, PTBP1, RPLP0, ALDOA, EFTUD2, ACTG1, TUBA3E, EEF2, RUVBL2,
CRBN, HSPA2, DDX3X, SMARCC2, NONO, EEF1G, SF3B3, HEATR1, TCOF1, PPIA, COIL, MATR3, SP1, ACTB, MYO6, ARHGEF10L, SFN, PRDX4, TUBB4B, MSH6, DDX5, SERPINB3, CALML3, S100A9, MKI67,
CDC5L, PCBP2, XPO4, DNM2, PARP1, SMARCA5, MOV10, TOP1, SART1, SERPINB4, YWHAG, HCFC1, RAD50, EEF1A1, SERPINB5, TOP2A, NPM1, HSP90AA1, CCT6A, HSPA1L, KPNB1, PATL1, HNRNPK, DCD, LYZ,
ENO1, BLM, HNRNPU, RBM39, ACTL6A, YAP1, STK25, HSPB1, HNRNPF, CNOT3, EEF1A2, BABAM2, H2BC10, EIF4G1, AP3B1, RBM25, TAF9, TUBB, FLNA, ACTN4, RPS2, RPL8, RIF1, CSNK2B, DDB1,
RFC1, HNRNPR, RAVER1, HSP90AB1, RPA1, S100A2, DSC2, SMC3, PCBP1, DKC1, PRKDC, SMARCA4, SFPQ, CLASP1, SCAF8, PKM, PUF60, RPL7A, DCXR, HNRNPH2, HSP90B1, DSP, HSPD1, RACGAP1, SERPINI1,
RPS4Y1
